Organism: Homo sapiens
Source: miEAA, GO Annotations indirect mature

microRNAs (45):
hsa-miR-491-5p, hsa-miR-505-3p, hsa-miR-3941, hsa-miR-8485, hsa-miR-190a-3p, hsa-miR-4714-3p, hsa-miR-200b-3p, hsa-miR-4789-3p, hsa-miR-4684-5p, hsa-miR-371a-3p, hsa-miR-329-3p, hsa-miR-4755-5p, hsa-miR-100-5p, hsa-miR-935, hsa-miR-211-5p, hsa-miR-200c-3p, hsa-miR-582-5p, hsa-miR-6875-3p, hsa-miR-1248, hsa-miR-199a-3p, hsa-miR-6844, hsa-miR-515-3p, hsa-miR-362-3p, hsa-miR-1-3p, hsa-miR-204-5p,
hsa-miR-9-5p, hsa-miR-155-5p, hsa-miR-5006-3p, hsa-miR-137-3p, hsa-miR-136-3p, hsa-miR-4778-3p, hsa-miR-4473, hsa-miR-4789-5p, hsa-miR-33b-3p, hsa-miR-1277-5p, hsa-miR-5189-3p, hsa-miR-603, hsa-miR-3675-3p, hsa-miR-4671-3p, hsa-miR-26b-5p, hsa-miR-5011-5p, hsa-miR-519e-3p, hsa-miR-3924, hsa-miR-371b-3p, hsa-miR-623

microRNA set: hyaloid vascular plexus regression (GO:1990384)
